Organism: Homo sapiens
Source: miEAA, NPInter mature

microRNAs (5):
- hsa-miR-16-1-3p
- hsa-miR-193b-3p
- hsa-miR-196b-3p
- hsa-miR-4458
- hsa-miR-4500

microRNA set: HEATR3
